# chromatin

Organism: Xenopus tropicalis
Source: Gene Ontology annotations
Aspect: cellular component
Evidence codes: IBA biological aspect of ancestor; IDA direct assay; IEA electronic annotation; ISO sequence orthology; ISS sequence or structural similarity

The ordered and organized complex of DNA, protein, and sometimes RNA, that forms the chromosome.

Genes annotated directly (9):
- tcf3 (transcription factor 3): located in, IDA (part of embryo) PMID:21828274 | is active in, IBA
- gli1 (GLI family zinc finger 1): is active in, IEA
- prdm10 (PR domain containing 10): is active in, ISS
- mcm7 (minichromosome maintenance complex component 7): located in, ISS; IEA
- hmgn1 (high mobility group nucleosome binding domain 1): located in, IEA | is active in, ISO PMID:31936777
- dscc1 (DNA replication and sister chromatid cohesion 1): located in, ISS | is active in, IBA
- tcf12 (transcription factor 12 (HTF4, helix-loop-helix transcription factors 4)): located in, IDA (part of embryo) PMID:21828274 | is active in, IBA
- mcm4 (minichromosome maintenance complex component 4): located in, ISS; IEA
- fignl1 (fidgetin-like 1): is active in, ISS

Genes annotated directly: located in, ISS (10):
- parpbp (PARP1 binding protein)
- sprtn (SprT-like N-terminal domain)
- aurkb (aurora kinase B)
- cops9 (COP9 signalosome subunit 9)
- mcm2 (minichromosome maintenance complex component 2)
- mcm5 (minichromosome maintenance complex component 5)
- rpa2 (replication protein A2)
- loxl2 (lysyl oxidase like 2)
- vcp (valosin containing protein)
- mcm6.2 (minichromosome maintenance complex component 6 gene 2)

Genes annotated directly: located in, IEA | is active in, IBA (6):
sirt7, stag2, mau2, stag3, LOC100486631, kdm1a

Genes annotated directly: located in, IEA (20):
irf4, pax6, pcgf2, stag1, hmgn2, wapl, macroh2a2, mecp2, baz1b, sf3b1, macroh2a1, baz1a, kat5, hmgn3, pole3, MGC147402, mbd3, mbd2, hmga2, rsf1

Genes annotated directly: is active in, IBA (127):
nr3c2, mga, ehmt1, akirin1, kdm4b, tp73, jarid2, men1, nsd3, brdt, oip5, LOC101732669, esrra, rb1, chd6, tbxt.2, esco2, kdm5c, chd5, brd2, pias2, obi1, trim66, LOC108647836, hnrnpab,
rbl2, pds5a, kdm4a, ehmt2, atm, pds5b, zmiz2, smarca5, nr6a1, asf1a, esrrgr, nap1l1, tcf7, yy1, kdm3b, sin3b, baz2b, kat7, nr3c1, tbx6, tp63, tcf7l2, smarcad1, pias3, tbx20,
mis18a, tcf7l1, ppp1r10, lef1, kdm4c, tbx5, LOC105945434, jmjd1c, chd2, vegt, chd7, rbl1, smarca2, brd3, tbx3, eomes, tbx21, rad17, tcf4, tbx2, smarca1, cbx8, cdca5, brd4, tspyl2,
dffa, tbx15, tbx1, esrrg, akirin2, set, tbxt, znf367, trim24, hnrnpd, ar, trim28, LOC100491613, esco1, hnrnpdl, tbx18, kat6a, chd4, chd3, kdm5b, LOC100494833, trim33, tardbp, nsd2, pias1,
tbx22, chd9, LOC100497230, smarca4, ppp2r3b, znf410, cbx6, pias4, uxt, esr1, zmiz1, ncor2, kdm5a, hira, esr2, nap1l4, esrrb, chd1, tbx4, nsd1, asf1b, pgr, sin3a, fam47e, tbr1,
kdm3a, tp53

Further genes annotated to more specific terms (244):
actg1, actl6a, actl6b, actr5, actr6, actr8, ankfy1, arid1a, arid1b, arid2, atxn7l3, bacc1, baz2a, bcl11a, bcl11b, bend3, bicra, bicral, bptf, brd1, brd8, brms1, brms1l, brpf1, brpf3,
cbx1, cbx3, cbx5, cecr2, cenpa, cenpc, cfdp1, chrac1, crebbp, ctr9, dmap1, dpf1, dpf2, dpf3, dr1, eny2, ep300, ep400, epc1, epc2, gatad2a, gatad2b, h1-0, h1-10, h1-10.2,
h1-3, h1-5, h1-6, h1-8, h2ac1, h2ac12, h2ac13, h2ac16, h2ac17, h2ac21, h2ac7, h2ax, h2ax.2, h2az1, h2az2, h2bc11, h2bc12, h2bc14, h2bc21, h3-3a, h3-3b, h3c13, h3c15, h4c1, h4c15,
hdac1, hdac2, hells, hp1bp3, ing3, ino80, ino80b, ino80c, ino80e, jade1, jade2, jade3, kansl1, kansl1l, kansl2, kansl3, kat14, kat2a, kat2b, kat8, kmt2e, LOC100145162, LOC100485239, LOC100485271, LOC100485548,
LOC100485665, LOC100485854, LOC100486653, LOC100486672, LOC100486870, LOC100487067, LOC100487632, LOC100488074, LOC100488698, LOC100488903, LOC100491383, LOC100491917, LOC100492975, LOC100493093, LOC100495041, LOC100495494, LOC100495663, LOC100495870, LOC100496089, LOC100496244, LOC100496496, LOC100496657, LOC100496974, LOC100497289, LOC100497764,
LOC100497984, LOC100498235, LOC100498492, LOC100498553, LOC101730473, LOC101730703, LOC101730761, LOC101730806, LOC101730903, LOC101730918, LOC101731006, LOC101731067, LOC101731527, LOC101732157, LOC101732699, LOC101732876, LOC101733009, LOC101733262, LOC101734349, LOC101734628, LOC101734776, LOC101734900, LOC101734931, LOC101735136, LOC108645245,
LOC108645423, LOC108646285, LOC116406475, LOC116407570, LOC116407572, LOC116407573, LOC116407574, LOC116407575, LOC116407591, LOC116407592, LOC116407737, LOC116409809, LOC116409813, LOC116409814, LOC116409830, LOC116411533, LOC116411628, LOC116411633, LOC116411635, LOC116412090, lrwd1, mbtd1, mcrs1, meaf6, morf4l1,
mphosph8, mrgbp, msl1, msl2, msl3, mta1, mta2, nfrkb, pbrm1, phf10, phf12, phf20, phf20l1, rad51ap1, rbbp4, rbbp7, rnf20, rnf40, ruvbl1, ruvbl2, sall1, sap130, setd5, sfr1, sgf29,
shprh, sinhcaf, sirt1, skic8, smarcb1, smarcc1, smarcc2, smarcd1, smarcd2, smarce1, ssrp1, suds3, supt16h, supt20h, supt3h, supt7l, suv39h2, suz12, swi5, syngr2, tada1, tada2a, tada2b, taf10, taf12,
taf5l, taf6, taf6l, taf9b, tasor, tfpt, TGas081o10.1, TGas113e22.1, tmod4, trrap, ube2a, ube2b, ube2u, wdr5, XB5731801, XB5900552, yeats2, znhit1, zzz3

Identifier: GO:0000785
Parent terms: is a cellular anatomical structure; part of chromosome
Child terms with annotated genes: histone acetyltransferase complex (62); nucleosome (109); euchromatin (2); heterochromatin (16); Swi5-Sfr1 complex (2); HULC complex (5); Set3 complex (2); FACT complex (2); Rpd3L-Expanded complex (2); SWI/SNF superfamily-type complex (63); Sin3-type complex (8)
